# RP11-156G14.5

Organism: Homo sapiens
Source: miEAA, NPInter mature

microRNAs (7):
hsa-miR-196b-3p hsa-miR-3529-5p hsa-miR-379-3p hsa-miR-4458 hsa-miR-4500 hsa-miR-4644 hsa-miR-877-3p
